# abnormality of the coronary arteries

Organism: Homo sapiens
Source: Harmonizome dataset GWASdb SNP-Phenotype Associations
Set type: phenotype
Association: gene-phenotype associations by manual GWAS curation
Measurement: genetic association by data aggregation from genome-wide association and other genetic association studies

An abnormality of the coronary arteries. (Human Phenotype Ontology, HP_0006704)

Genes (1637):
LIPA, ICAM1, CDKN2B-AS1, CETP, ICAM5, HPR, APOC1, PLPP3, ABO, ZC3HC1, LDLR, ABCG8, APOE, S1PR2, MRPL4, PCSK9, PHACTR1, CFH, KCNQ1, LPA, AGXT2, DDAH1, TCF7L2, PPM1E, SH2B3,
ADAMTS7, TCF21, ATXN2, ALDH2, COL4A2, LIPC, HHIPL1, ICAM3, PSMA4, PLA2G3, PDE4A, CELSR2, SMARCA4, HECTD4, RNF43, MRAS, CNNM2, SMG6, WDR12, DNAJC21, MIA3, PIGQ, NVL, ZC3H3, BRAP,
ANKS1A, DNAJC6, SERPINE1, LRPAP1, UBE2Z, NT5C2, CSK, BTN2A1, RAD50, CDKAL1, LPL, PSMB4, JPH3, PTPRN2, APOB, CUL9, OSGIN1, VOPP1, CCT2, NCOR2, HMGCR, SORCS2, TRDMT1, CHRNA3, TRAPPC9,
GLT1D1, TOMM40, ERGIC1, COL13A1, FHIT, LARGE2, RAVER1, TCF25, NAA25, CST2, CXCL12, GRID2, LTBP2, BRIX1, MYL2, FTO, CPLX2, IVD, ABCA1, UHRF1, UBE2Q2P1, TPTE2, LZTR1, TAF4, TSPAN9,
DIDO1, PCSK5, RELA, SPTBN4, RAD1, CDC37, ALDH1L1, SBF1, NUTF2, IGF2BP2, ITPK1, CDH13, ERBB4, ABCG2, NUP210, TSBP1, FUT7, ACSS1, ARVCF, ASIC2, TFF1, EMC8, TTC23L, MARCHF10, GCKR,
TRIM37, IRF5, GALNT2, ULK4, CLEC16A, MCCC2, IL33R, JAZF1, ILF3, PPARD, EIF2AK1, FOXN3, ARHGAP24, ADTRP, MTHFR, SMOC2, SPTBN5, FADS2, PML, FADS1, ITPKC, PNPLA3, ABCC1, SMG8, ADAMTS9-AS2,
LAMA3, ITPR3, LINC00240, MPO, GPSM3, JCAD, BLK, ZNF204P, WNK2, SLC17A4, OPTC, STK32B, ATP2B1, CP, TTC7A, ZPR1, CUX2, POTEA, THSD4, ACAD10, KCNJ11, SUFU, ZNF536, FCGR2A, SLCO3A1,
PEBP4, SPRR2B, FBN2, SLC7A8, ASAP2, KCTD10, CYP17A1, PCNX2, CARMIL1, LY6G6F, BMAL1, SLC25A45, FRRS1L, ACTR1A, AKAP13, IL1RAP, MAPKAP1, SRRM4, SNX29, ABCG5, TTC39B, ZSCAN31, ERC2, SYDE2, STYXL2,
PTPN11, BTN3A3, SGCZ, HS3ST2, C2, CAMTA1, EPB41L4B, SKIC2, MSRA, TRIB2, SLC68A1, DAB1, BCL10, SVEP1, KIF12, ATXN1, HNF4A, KIF26B, UNC5B, HCG18, ANKRD36B, ZNF165, CABCOCO1, LPAL2, THADA,
SLC22A3, ARL15, SCAND3, PDK4, ILDR2, BIN1, ACO1, TYK2, SORBS2, SLC2A14, SLCO1B1, PLEKHA7, PTPRD, FOXP1, GRIN2A, SPRR2D, SLC12A9, LOC554223, NFATC1, SPRR1B, OAS3, CCDC63, TRIP6, HGSNAT, CDH6,
NAV2, TTC41P, HLCS, HLA-F-AS1, POLR3B, UBE2K, RBFOX1, FSTL4, ADGRD1, TP73, NPAS3, PCIF1, MB, SLC24A5, CTNNA3, BMPR1B, HOOK3, PITRM1, TRAFD1, CDH4, CNTN4, TMEM26, BUD13, MACROD2, DNAH11,
SLIT1, DLG2, ROBO2, AGXT, SMOC1, E2F1, ROBO1, HCG9, GPR160, PREX1, ADAMTSL1, CPNE4, MAB21L4, CBFA2T2, LINGO2, NOTCH4, PLCD3, CACNB2, WFS1, LOC157273, CNTN1, IP6K3, DCC, MPPED2, ABL1,
DNMT3B, CLMN, KCNN2, SUGP1, PLCG2, PSKH1, MEGF11, PHACTR2, NDST1, BCAS1, DPEP3, CENPU, MTHFD1L, BCAP29, GPN1, PROCR, ADARB2, ABI3BP, KCNMA1, MAD1L1, NOTCH2, SIRPB2, NR1H3, C1orf52, IFT172,
MARCHF1, GLIS3, RGS12, RBMS3, PDE8A, SLC17A3, COL11A2, ZNF512, SEPTIN9, CFAP77, CDKN2B, SEMA5A, MTHFS, SRRT, ST6GALNAC3, ACKR1, LHFPL3, WWOX, PRDM15, DPEP2, BTN2A2, SLC35F5, MECOM, SLC30A8, SPAG16,
UGGT2, ATL1, SPATA31H1, PPARG, CA10, ZNF664-FAM101A, ZNF664, KLHL29, SCN2A, UNC5C, TRIO, IRF8, PHACTR3, PTGFR, LOC646626, ALOX5, MBP, SIRPA, EPB41L2, CR1L, SMAD3, LOC339975, HJV, ASB18, AR, APOA5,
TMEM132D, HDAC4, HLA-DOA, PATJ, GTF3C2, COL14A1, TECRL, ADCY8, SLC22A1, ATP5MF, ZSCAN25, BUD31, SORCS3, NXPE1, KIAA0319, CEP162, NFATC2, DIAPH3, ASTN2, PLXNA4, VWF, MED30, MIAT, DNAJC5B, HNF1A,
DOCK9, HLA-DRA, FILIP1L, PLXNA2, NLRC5, FLT1, RNF130, C1GALT1, ITIH3, LDLRAD3, IL6R, MUCL3, COL24A1, LDB2, FNDC1, AGAP1, RPH3A, TMEM163, GALNT7, MRAP2, CHRDL1, DNM2, NALF1, LOC100131289, SGCD,
GCOM1, NAALADL2, PECAM1, CISD2, WDR36, HAVCR2, NIBAN2, TRIM31, SNAPC4, CADPS, FAM107B, DNM3, MCTP2, SPEF2, PAPSS1, GSR, TMPRSS4, PRKAB1, PPP1R10, PKD1L2, NBEAL1, ZFHX3, PRDM16, FMN2, RNF103-CHMP3,
BTD, SOX5, PELI1, SLC39A13, CDKN2A, BCAT1, CLEC3A, SUSD1, ZNF655, PTCD1, GXYLT2, CRPPA, TFCP2, DLC1, ATP9A, ST8SIA3, SLC10A7, TMEM233, TANC2, ZNF717, MLIP, SULF2, ARL3, CD40, SEZ6L,
ZCCHC24, ADAM17, TNXB, ARHGAP25, PDGFD, LITAF, ZNF101, BLOC1S5-TXNDC5, NUP50, SYCP2L, PRKCA, OLFM4, LRP2, ACSL3, LTA, H2BC5, TYR, SOCS6, LRRC28, OFCC1, ZNF264, CASK, RIMS2, KCNK3, SERPINI1,
ARMH3, GALNT13, KCNK13, LAMC2, ADGRB3, TNIK, HAL, APOC1P1, PNPLA1, TNRC6B, CYP1B1-AS1, FAM13A, CASD1, DNM1, YWHAQ, AFF3, CACNA2D4, MYO16, NUCKS1, C10orf90, DOCK6, ST3GAL4, CASZ1, OPRM1, SPATA7,
ALDH5A1, RBM47, CNGB3, NCK2, NNT, SLC28A3, NECTIN2, PTPN13, COBLL1, LRP6, ZFPM2, CACNA2D1, FNDC4, NUMB, DTNB, CSMD1, CNTNAP5, WDR33, LPAR3, COL26A1, BHMT, HLA-DQB2, SPTLC1, TLL1, VIL1,
DELEC1, RAB4B, PRIM2, SMC5, RAPGEF1, LRRC55, RAI14, GPC6, HIGD1C, FN1, PLD5, SEMA6D, LRP1B, UTP20, FURIN, BTBD1, LOC285627, EPHA6, MCOLN2, FUT9, ZFP14, ARFGEF3, MCF2L, AKAP6, SUCLG1,
PDE1C, LOC100130301, SNTG2, CAPS2, EDC4, DOCK7, PYGB, MSI2, GLIS1, EPC1, CDH9, SLC1A1, KCNQ3, BLTP2, CYP4F2, LRP5, HLA-DOB, SLC4A1AP, IAH1, RASGRP4, CTNNA2, PROCA1, SNRPA, SHC4, LOC100287329,
IGSF5, NRG1, ATXN3, PLEKHO2, TFPI, SF3A1, PPM1L, PXDNL, MAGI1, KLHL3, BAG6, DDX60L, FGD5, CLCN3, STYK1, LOC285692, CENPQ, EMID1, EBF2, SPG7, ENTREP2, EYA4, STAB2, CASC15, ZNF783,
GRM4, ABCB5, IQCK, MYRF, HOTTIP, RPA3, TTC9, BCAS4, TSG1, GABRA1, UBE4B, ANTXR1, DDX56, ITIH1, PSMD14, ARSB, PRKG1, ABLIM2, MLXIPL, GRM3, BABAM2, EIF2B4, PPM1G, LGI2, SNX18,
PROKR2, PREP, ZNF513, DCPS, KIF16B, NRBP1, SNX17, LHFPL6, EPHB1, GRIA4, FBXL7, PSORS1C1, SLC39A8, TPRG1, PARVG, IBTK, OR5V1, LOC400499, VGLL4, REST, GPRC5B, CEP128, IGF1, DNAJC13, CDK17,
MEF2A, RASSF3, TMEM258, HADHA, PLXDC2, PHLDB2, CHDH, MKLN1, FAM114A1, CARINH, TRMT9B, FANK1, ZBBX, MCF2L2, ROR2, ACTN1, HLA-DQA2, GPR158, ALK, RBP2, KAT2B, LINC01600, DDX20, TOP1, KAZN,
RBBP4, ANO3, SYN3, SLC26A9, SH3BP4, ELOVL5, NRXN3, UQCC2, LSAMP, DCHS1, ZC3H11D, MTBP, NUMBL, IL16, SACK1B, MICA, IGF1R, EGFEM1P, BACH2, ASB2, SORCS1, RIMS1, GABRG3, OSBPL10, ZMAT4,
LGR5, ZNF423, SETD5, GUCY2D, SLC6A5, COL23A1, SORBS1, FEN1, LRRC49, STOML3, SIK2, PTN, HOMER1, RALYL, C6orf47, TENM2, MYEF2, PRKN, CTR9, SLC9A9, KCNQ5, SCHIP1, LOC284395, RELN, ZNF334,
RAX, DTNA, KCTD16, IL4R, PTPRG, ANK1, GDNF, MMS22L, HNF4G, ST3GAL3, RDH16, TPCN2, BBX, C4orf33, MTMR2, SLC22A23, LOC100507424, GABRR1, NRDE2, TTC1, ATP8B1, TTC27, ATP10D, JPH2, MMUT,
EGLN2, SLC38A4, NYAP2, CNTN3, KHDC1L, KDM4B, NUP93, CALD1, SHROOM3, TRIM9, CLNK, MYRIP, LOC100506289, RGS7, ZBTB16, BARD1, SPMAP2L, TRIM27, CADM1, TFEB, DEF6, PPP2R2C, MINDY4, ST8SIA1, LY86,
CNTNAP2, AURKC, GABBR2, HS6ST3, TEAD3, FAM187B, ARHGEF4, GALNTL6, HEG1, C9orf72, DMGDH, NAV3, HCG27, KIAA0825, CMBL, DLK1, PLEKHG1, PLXDC1, LOC100507291, ARHGAP20, CLASP1, NLRP11, CDSN, PDE9A, SPATA17,
MATN2, AMPD3, DGKI, PARVA, CLVS2, ACOT11, CD59, KIZ, GAB1, LRRC74A, TAP1, ARPP21, SCD5, ERAP1, FYN, VANGL1, SOSTDC1, CELF2, TPTE2P6, INKA2, LRRC20, CACNA1I, PDGFRA, OXTR, HCG23,
KPNA5, ADGRG5, TOR1A, DNER, BMPER, ITPR2, BLNK, SMYD4, TBL2, THAP10, PIGN, DLGAP1, PNKD, LINC00578, ALDH1A2, C1orf21, PPP1R18, HNRNPA3, NRXN2, MSH5, ATP8B4, PACRG, TBXAS1, PLB1, PTPRE,
PRICKLE2, CNRIP1, PDE11A, SRGAP3, TULP1, PTPN4, ABCC9, MAPK9, LRRC43, SAMM50, STAU2, BAZ1B, SP140, LMO1, RALGPS1, CCDC60, TMEM169, DOCK2, HEATR5B, IGFBP7, SGCG, BCL2L11, STK35, PSMD11, COL5A3,
PDE10A, ADGRV1, PCCA, GPAT4, SUGCT, ZNF217, CCT5, ASRGL1, SERINC5, GRM7, PRICKLE1, XRCC5, USP6NL, LDAF1, DOK6, GPC5, CCDC6, ADAM28, DIRAS2, CORIN, MTHFD1, L3MBTL4, CDH11, ANK3, PAK5,
DENND1B, UST, TNNT2, C5orf34, FLOT1, KIRREL1, GRAP2, LINC01630, DENND1A, VWC2L, ARHGAP42, FSTL5, MRTFA, MED27, DDX55, PPP1R13B, CARM1, HDAC9, EBF1, TUBD1, STC1, SCGN, PARVB, LOC100505938, TM4SF4,
MTCH2, TANC1, LOC100507462, ATE1, DHX32, C19orf38, OAS2, ZNF385B, PHGDH, FOXK1, STK33, IGF2, LOC100507195, PIEZO1, LINC00470, TIMELESS, ART1, LINC00507, MAGI2, IFI27L1, ST8SIA4, MYO6, ZBP1, CCDC68, CREB3L2,
LOC100131347, ABCA4, LRMDA, CDH2, EPDR1, TNFAIP6, LINC00343, TMC1, FAM184A, FBXO40, PAPPA2, TOR1B, CTNNAL1, THAP2, NELL1, DCUN1D2, ATF6B, METTL15, SFMBT1, DYNLT5, GADL1, KLHDC7A, GBE1, TMEM245, GRM8,
LRCH1, CARD10, TMOD1, LARP6, FGD6, BNC1, HACD4, RBM18, WDR49, SH2D4A, DOCK1, ANLN, CMAHP, CNTN6, FAM149A, CAMK1D, CLEC4A, ELP1, NCOA5, KDM1B, SMYD3, UBASH3A, MIOS, PCGEM1, PHRF1,
FARP2, BCAN, KLC1, CORO7, RPA1, FNDC3B, LOC100288974, TCTN3, AKNA, MEIS2, TEX36, KCNN3, TMEM8B, CMIP, C8orf34, DCAF5, LCT, ZNF580, CWC27, LAMP1, ALDH9A1, PIK3R6, COL1A2, MEOX2, FGFR1,
SLC6A6, AUTS2, KLHDC10, CABS1, EIPR1, POU4F3, SYT14, GARNL3, EPB41L4A, GYPA, DSCAML1, LOC100129636, CASP9, IL33, HCG26, GPLD1, CMC1, XRN2, EVA1C, HAND2-AS1, LINC00558, TRIM40, PDIA3, DPP4, STAT5B,
BID, KLHL8, TP53BP1, SORL1, MCTP1, ADARB1, STX8, TUSC3, DDX39B, ABRACL, NFKBIL1, TMPRSS6, BRINP3, DHRS12, RSRP1, SDC2, AKR1C8, TRPM3, DCST1, GPHN, ERN1, PGBD1, GNAL, NOS3, NQO1,
AFF1, PLEKHM3, ADAMTSL3, PIP4K2A, TIMP2, EDNRA, CACNA1C, PDE6C, LRRK2, PSMB9, EYS, CPNE5, MICAL2, WDFY2, ZNF311, ESR1, TM6SF1, FLNB, PRKCE, CEP112, MAGI3, CCDC186, HFE, RFX2, NRG4,
ANKRD42, MMP20, TGFB3, SEMA3A, PCSK2, MIR99AHG, INS-IGF2, SLC8A3, MYO1D, PVT1, SACK1F, TMEM71, LOC643339, SMPD1, ADAMTS3, CATSPER2, WDR76, TGM7, GLI3, MEF2C, PLAUR, WDR7, LOC645177, RAD54L, PPP2R5C,
DHX16, METTL16, P2RY6, CHST3, AGBL1, SUSD5, NRM, PKHD1L1, LAMA2, COMMD1, METTL24, RBMS1, PAX5, RAP1GAP, MPZ, LCMT2, HDGFL3, ACBD3, HLA-DMB, AQP10, FAM124B, STIM1, CDH8, WRN, PSMB8,
CISD1, NOX4, GRK5, UCP1, HCN4, ABCC13, DOCK5, TF, ZDHHC23, PSMF1, ALPK1, ECSIT, UTS2B, NCAM1, SLIT3, SGK1, TNR, PCMTD1, ITGB1BP1, MON2, ZSCAN29, POLR1H, MUC22, LDLRAD4, ANKRD6,
RSPH1, KPNA7, POU6F2, ZMYND11, POLG, RASL10B, LNX2, UBD, TTLL6, LPCAT1, SEC11C, NUAK1, PDK1, TAFA2, CYP4F11, STOX2, EHMT2, ACOXL, ZDHHC14, SEMA3D, GUCY1A2, C5, COL22A1, HECW2, JARID2,
LMOD1, TESMIN, DHX37, KCNIP4, INSC, PARM1, POLR1HASP, PRKCQ, ADORA2B, OSTF1, LOXHD1, MACF1, USP44, FMN1, HMGXB4, MCC, KSR2, CUX1, ADAM19, CD163, PBX1, LOC100506851, MDGA2, TOP3B, AKR1C3,
HMGCLL1, SH2D5, LINC02393, MAML2, TMEM232, LUZP1, PAPLN, GALM, RING1, DEMA1, RIPOR2, CC2D2A, TH, PCAT4, JHY, CFB, CCDC170, CASQ2, ARSG, PEX13, CYP4F12, CDH23, DYM, ADGRL4, PCYOX1,
DAAM1, KRT80, NHERF1, CSF2RB, NTRK2, NR1I2, TEAD4, ITGA9, PTPRS, CALCR, FER, NAT1, MYT1L, EIF4E3, PLEKHA3, IL40, DPYD, GRIP1, XRCC1, RNF123, HNF1B, KDR, LOC400794, HMCN2, SEC22B,
CALN1, HAPLN1, CSMD3, TRIM32, USP10, CD276, NR3C2, NTRK3, VSTM4, ARNT2, MINDY2, TBC1D9, TTC28-AS1, RORB, ENPP4, RAB20, DAW1, PLOD1, GABRP, VPS4B, EIF4G3, LARGE1, EVC2, ANGPTL4, PPFIA2,
FKBP5, LOC284294, GJB2, TTC19, TSC22D1, BTBD9, ARHGAP44, SH3RF2, HMGA2, P3H2, ACOT12, PDE4D, SLC13A1, TMEM213, PCDH7, IL5RA, RHOT2, SLC25A21, TAFA5, SDK1, KRT4, LRRC8D, XIRP2, SELP, COBL,
KLF7, NR2C1, KIF2B, NLGN1, KCNV1, TRIM10, MAP3K14, LRBA, PTGDR, CNIH3, ZNF784, CTNND2, SYNPR, SH3GL3, F13A1, GTF2A1L, NOS1AP, LHFPL2, LOC728755, GAL, HLF, SULT1B1, TRPM1, RCSD1, ROR1,
NDUFA10, CMTR1, ATP2B2, HSP90AA6P, CELF3, ATP6V0D1, SYNPO2, TRIM39, CPT2, ZNF182, PLEKHD1, COL6A6, SLC2A8, LOC283038, GAS7, CLIP1, ANKS1B, IPMK, FOXO3, TPGS1, ABCG1, SHPK, ADD1, MTUS1, MYO18B,
LRRC4C, CERS6, ADAMTS6, COL4A1, NRIP1, PSD3, HPCAL4, INAVA, WHR1, PDE3A, DHCR7, LRRC27, ILDR1, HSD17B12, GPX5, ADK, CRB1, PTPRM, CYP19A1, CACNG2, TAB2, GLDC, CUBN, VAMP8, SNRPN,
PCDHB7, EXT1, CRADD, MAPKAPK3, CASR, USP24, KNTC1, NRSN1, ESR2, ABCB11, ZSWIM6, PRELID2, EFR3A, TSPAN5, UBA3, LEMD1, MTUS2, OSBPL6, PDGFC, BCAR3, ST8SIA2, CRACR2A, SNAPC3, LOC339862, ENPP5,
TMEM238, RNF182, SERGEF, SFTA2, SLC31A1, TADA2A, HSD17B14, ZCWPW2, NEBL, NRXN1, FGGY, RBPMS, FGF7, SLC4A2, MYH11, TBC1D4, ZDHHC7, LGALS3BP, PRR5, LYRM4, MFAP2, HRH2, KCNB2, ZNF83, OR56A4,
ARHGAP8, NCS1, LOC100505921, ATP8A1, LGI1, SERPINF1, PCCB, KIF6, NLRP1, OPCML, IGF2R, TOX, RORA, C6orf15, TMEM132C, TBC1D22A, SLC6A1, QTGAL, MYOF, FLJ45872, TDRD1, EDNRB, ASPH, SLC44A4, GRIA1,
MTMR9LP, PRPSAP1, ATP6V0D2, LOC646762, RBM7, NFIA, NCALD, MTURN, VCL, OTOP1, DOP1B, SLC35F3, CNTN5, PRKCB, GPR65, ZFAND3, BANK1, ADPRHL1, ATP6V1H, NFKB1, SCARA3, MYO3B, CLRN1-AS1, MAST4, CNTNAP1,
DMD, CDCP1, FREM1, P2RX4, KCNB1, ELMO1, BACE2, UGT2A3, ITGA4, SMPD3, FXYD6, WNK1, POC1B, F2RL1, IGSF21, SIRAL1, TTLL12, ARHGEF28, IRAG2, FKBP15, CYFIP2, CCSER1, AMPH, ITGA8, TMEM131L,
QRICH2, BCL2, EDN1, CDCP2, RAB22A, MYO10, PDZRN3, THPO, AUH, IFT74, TSHZ2, SCCPDH, GALK2, TNS1, IL10, FDFT1, MAGOH, ADORA3, EDIL3, PLEKHA2, FAM167A, CD247, LGR4, RASGEF1A, TRIM29,
AIG1, PDGFB, MUSK, LSM11, USH2A, MIDEAS, AOAH, COL9A1, TGM4, TGM5, PRKAG2, SYNE3, MCM5, STON1-GTF2A1L, JMJD1C, CYP24A1, INSR, EVA1A, NKAIN2, SRI, TSHR, PLPPR5, HTR1E, TNS3, TAP2,
MFN2, NXPE4, C4orf54, NCAM2, NRG3, FRMD3, TAFA1, IKBIP, VARS2, TNF, DCLK2, DIP2C, SCG5, CFAP126, B9D2, ADRA1A, LINC00536, TGFB1, GLP2R, FMOD, UNC79, ETS1, WWP2, GNAS, CFAP44,
NPAS2, TRPV6, NKD1, SLC17A1, CDRT4, ITIH5, GALNT10, NKAIN1, GFPT2, CACNB4, SRP72

Link: http://jjwanglab.org/gwasdb/gwasdb2/gwasdb2/go_trait/HP:0006704
